Organism: Canis lupus familiaris
Source: Gene Ontology annotations
Aspect: biological process
Evidence codes: IBA biological aspect of ancestor; IEA electronic annotation

Genes annotated directly (1):
- NIPBL (NIPBL cohesin loading factor): involved in, IBA; IEA

Genes annotated directly: involved in, IEA (7):
- MACROH2A2 (macroH2A.2 histone)
- RUVBL2 (RuvB like AAA ATPase 2)
- MACROH2A1 (macroH2A.1 histone)
- WBP2 (WW domain binding protein 2)
- PARP1 (poly(ADP-ribose) polymerase 1)
- LRWD1 (leucine rich repeats and WD repeat domain containing 1)
- CTCFL (CCCTC-binding factor like)

GO term: establishment of protein localization to chromatin
The directed movement of a protein to a part of a chromosome that is organized into chromatin.
Identifier: GO:0071169
Synonyms: establishment of protein localisation to chromatin
Parent terms: is a establishment of protein localization to chromosome
